FOXG1 (forkhead box G1)
Homo sapiens, ChEA3 tissue library, hematopoietic

Content: genes co-expressed with the factor in samples of this tissue

Co-expressed genes (300):
RPS29P28 AC006160.8 RP11-589C21.1 EDDM3DP CLUHP2 C6orf15 CLDN17 SUCLA2P2 RP11-754I20.1 CCDC166 AF238380.8 POLR3KP2 RP11-380I10.3 KNOP1P3 KRT19P4 BX072566.1 KRT18P24 DUX4L33 POTED CYP2A7P1 GJE1 RP5-1049G16.4 OR1N1 TXNL1P1 REXO1L3P
KCNJ3 CACNG5 OR11H2 AC125634.1 KBTBD13 FRG2KP NPAS4 RP11-326E7.1 GBA2 CLUHP1 RNF225 RP11-26H16.4 MTND5P40 EIF4EBP2P1 DUX4L29 BCAS2P3 AC010642.2 PRAMEF6 RP11-366M4.14 RP11-746P2.5 LOC102724560 AC110620.1 RP11-118N24.2 RP11-401E5.2 C3orf62
DUX4L32 AC096553.5 MTND6P11 GPRC5A CTD-3116E22.6 SLC46A2 POTEF AC138517.5 AADACL4 DMBT1 SMIM10L2B RP13-565O16.2 KRT8P27 RP11-564C24.1 CDH16 NFATC3 DNM1P34 PPP1R17 VDAC2P4 RP11-347J14.4 CTD-2356P16.6 DKKL1P1 PRR13P7 AC006483.5 RP11-151G12.2
ACTG1P9 RP11-123G9.1 RP11-144G6.13 TUBA3GP TEX36 RP11-179G8.1 CYP2A6 OR6D1P CELA3A RP11-756P10.7 MAP4K2 RP13-147D17.1 CICP8 RP11-276H19.4 FAM47E MAGEB17 AC005041.11 ACTBP14 RP11-428P16.2 NLRC5 SPDYE16 RP11-261C10.8 TRPM3 TRIM40 PSMB11
PRR20A PRR20B PRR20D PRR20E HSD3B1 NUTM1 PRR20C PPATP2 RPL23AP61 TUBBP10 IL27 GCK RP11-696F10.1 RP11-421K23.1 RPS12P18 CHN1 RP11-223J6.1 OXTR RAD17P1 ATP4A CLPTM1L GAPDHP24 RP1-31B8.1 TMEM184B PRIMA1
RP11-726G23.12 CDC42P2 TTYH1 ARHGEF40 CSRP3 MCMBP GABRQ KRT126P SCLY KRT8P23 RPS27P22 TPH2 FAM197Y4 FANCD2OS YBX3P1 PLAUR RP11-286H14.1 RPL31P54 MROH1 CACNA1I GPR79P RTN4RL1 GLIS1 CBS RP11-644F5.17
KRT83 EIF4A1P8 AC002486.2 RP11-401N16.2 TUBBP6 DSCAML1 OR5K3 CYP2G2P KLRG2 RP3-323B6.1 SLC35E1 RP11-451H23.2 RP11-46H11.2 OTOR BLACE DMRTA2 KCNA10 UBQLN3 RP5-998G20.1 SBF1P1 AC073869.2 FA2H RP3-468K18.7 SORCS1 PHGR1
CDK5RAP1 CH17-60O17.11 IGHVII-44-2D FCF1P4 ZDHHC20P1 COX5BP2 CYP2C9 GAPDHP29 IL10 GFAP NDUFA7 UGT2B10 RP3-509I19.1 CTD-2557P19.4 ARHGAP26 MIB2 MYH8 ARK2C EHD4 TYMP HSD11B2 CSPG4P11 RAB9BP1 TRBV6-2 GFRA3
ATP5MC1P4 SLC25A15P5 CHAF1B YWHAZP7 AC002519.6 ATP8B2 RP11-486A14.1 CTD-2396E7.7 ZDHHC1 HLA-P BCAS2 AC011999.1 UBAC2 ZC3H12D SPATA31C1 NFE2L2 ALLC CDH19 TEP1 HNRNPKP2 TMPOP1 AK4P6 RP11-366M4.6 FAM187B2P SCN1B
MEIOSIN DLK2 SPDYE5 CSNK2B AC093162.3 GPR35 CTCFL YIPF7 OR7E122P SIGLEC27P IGSF5 CSMD2 CHFR IL1RAP RBM43 MPV17L CYP2A7 MYO7A GS1-590J6.2 C2orf81 CICP24 OTUD4P1 FAM193A CYP2B7P SEPTIN7P1
PRPF4 ACOT11 CYB5R2 TRIML2 ZBTB16 VPS37D KRT89P CSPG4P12 TMOD2 EPHB4 SFT2D3 ATP5MGP2 PIMREG NEB CENPIP1 THOC7 SIX3 AMZ2 KHDC1 CTD-2522B17.8 LTO1 NEGR1 RP11-395L14.13 EMD LCP2
MTCYBP28 KRT8P4 SPNS1 C22orf42 THUMPD3 OR5BR1P RPL7AP56 SULT2B1 DLEC1 ZNF177 SERAC1 STRA6 SMIM10L2A FAM47E-STBD1 TFR2 ZC3H11D RP11-356C4.6 NOA1 LRATD2 HHAT SCD5 HMGN1P35 MTHFD2P7 PGAM1P12 DUOX2
